Organism: Mus musculus
Source: CellMarker 2.0
Tissue: Embryo
Condition: normal

Marker genes (3):
- En2 (engrailed 2): experiment (PMID 35288709)
- En1 (engrailed 1): experiment (PMID 35288709)
- Otx2 (orthodenticle homeobox 2): experiment (PMID 35288709)

Cell type: Midbrain cell, Embryo
Papers: Systematic reconstruction of cellular trajectories across mouse embryogenesis. Nature genetics 2022 (PMID 35288709)
